# PMC7111261-supp Gad.330746.119 Supplemental Table S1.xlsx-Metabolic ROS Gene Set 430-Metabolic ROS Homeostasis Gene Set 430 Genes ROS1

Organism: Homo sapiens
Source: Enrichr library Rummagene kinases
Set type: gene sets mined from supplementary tables of open-access papers
Resource: https://rummagene.com/

Genes (435):
GART, GGT6, ATP6V1G3, ATP6V0E1, SDHA, MT-ND1, ACOX3, FBP2, ENO2, ACADVL, ADH1C, G6PC3, GCLM, HK1, GSTT2, ATP4B, GGCT, TKTL2, GCAT, NDUFS8, ACSL1, GSTA3, NDUFC2-KCTD14, LDHAL6B, ATP6V0A4,
PDHA1, GGT3P, NDUFS5, NDUFV1, NDUFA6, G6PD, PFKL, AOC3, LDHD, NDUFA9, TST, SLC38A2, SRR, LDHB, UQCRC2, TYMS, ATP5MG, ALDH3A1, COX6B2, ACSS1, ME1, DNMT3B, AHCYL1, SLC7A9, DLD,
MGST3, GSTT1, UQCRFS1P1, MT-ATP6, ADPGK, MAT2A, GPI, MT-ND4, CHAC1, ENO4, OGDHL, COX7C, DLAT, ATP12A, NAT8, RPEL1, COXFA4L2, ATP6V0A2, NDUFC1, GGTLC2, FBP1, LDHC, ADH1A, ACACA, GSTM4,
ALDH1B1, PDHA2, ADH4, ALDH2, NDUFS4, PSPH, PGAM2, ATP6V0B, MTHFS, MAT2B, NDUFB1, CDO1, SUCLA2, SLC7A6, ATP6V0A1, COX7B, COX6A2, MTHFD2L, PGM2, CHDH, ALDH7A1, ATP6V1F, TXNDC12, UQCR11, CS,
AMD1, ACSBG1, NDUFA13, MTFMT, HADH, ACLY, GPX6, ANPEP, IDH1, G6PC2, GGTLC3, NDUFS1, ACYP2, PGK2, GSTA1, GGT2P, PPA1, ATP5F1EP2, MTERF1, GSTO2, GLUD2, MDH2, OGDH, SLC38A8, GPX5,
ACSBG2, MT-CO2, IDH2, ACAA2, GSTM2, GAPDHS, MAOB, MT-CO1, ATP6V1E1, COX8A, DHFR, H6PD, MGST2, PCK1, COX4I1, CYP4A11, COX5B, NDUFB2, GSR, ATP5MC2, RPIA, ATP6V1G1, SHMT2, CBS, NDUFB3,
ACO2, GRHPR, ACAA1, FH, ATP5MGL, KYAT1, ATP5PO, GSTT2B, ATP5F1D, HK3, ATP6V1B2, ATP5F1C, GGT5, GSTA2, ATP6V1C1, SDSL, SHMT1, ACACB, NDUFA5, GLS2, KYAT3, CPT2, MT-ATP8, AGXT, ATIC,
ACO1, COX5A, MTAP, COX6A1, UQCRC1, COX11, ALDH1L2, COX7B2, COX15, SLC7A7, RRM1, HADHA, ALDH9A1, AOC2, ACSS2, NDUFS7, NDUFA3, DAO, COX7A1, OPLAH, HKDC1, NDUFA8, PGK1, CPT1A, LDHA,
ATP6V0D1, ACADS, GNMT, COX10, BPGM, NDUFS3, TPI1, MT-ND2, BCAT2, SLC1A5, UQCRQ, ATP5PF, APIP, AHCY, HADHB, PGAM1, ALDOC, GPX1, MT-ND6, ATP5MF, TCIRG1, UQCRH, GGT1, MTR, COX7A2,
GSTP1, ACADL, GPX2, SLC38A1, GSTA5, ALDOA, ATP5MC3, PCK2, ACAT1, NDUFS6, GPX7, HK2, ATP5F1A, TKT, HPGDS, COX4I2, GLS, CTH, ATP6V1D, IDNK, NDUFC2, CYC1, RPE, SLC38A7, CPT1B,
SUCLG2, ALDH1L1, DERA, RGN, GLO1, ATP6V1E2, RRM2, GSTM5, AMT, ACYP1, NDUFV3, SDS, MGST1, LHPP, ATP5ME, COX6B1, DNMT1, ECI1, GAPDH, ACSL6, MPST, ALDH3B1, MINPP1, PKM, ECHS1,
COXFA4, DHFR2, MT-ND3, DLST, IDH3A, NDUFA2, PHGDH, ATP4A, GLUD1, ALAS2, SLC6A19, ALDH1A3, ATP6V1B1, GLYCTK, GALM, GATM, ADH1B, GCDH, PGAM4, SMS, HAGH, LDHAL6A, COX7A2P2, NDUFB5, SDHB,
IDH3B, ACSL4, MDH1, GCK, BHMT2, SLC38A3, PFKM, PGD, ALDH3B2, UQCRB, ACSL5, MTHFR, GGTLC1, GCSH, CHAC2, NDUFAB1, NDUFB6, PFKP, NDUFA12, SDHC, MRI1, IL4I1, PSAT1, COX6C, MT-CO3,
PPA2, ECI2, GSTK1, AGXT2, ENOPH1, ME3, COX8C, TALDO1, GPX4, GSS, NDUFB11, ENO3, FTCD, CPT1C, ACOT12, ALAS1, DNMT3A, NDUFB9, GOT1, SDHD, UQCRHL, PGLS, GLDC, SLC7A5, ATP6V1G2,
ATP6V0C, ATP5MC1, ATP5F1B, NDUFV2, PGM1, ODC1, NDUFA1, MTHFD1L, AKR1A1, NDUFB10, LAP3, GPX8, BCAT1, ADH5, GAMT, SRM, MT-ND5, GSTM3, ALDH3A2, SLC6A14, NDUFA11, G6PC1, ACAT2, ADI1, AHCYL2,
ACSL3, TKTL1, IDH3G, ACOX1, GPX3, ME2, UQCRFS1, ATP6V1A, MT-ND4L, MTHFD1, SLC38A5, ACADM, ADH7, PIPOX, MAOA, COX17, ATP6V0D2, GCLC, GSTO1, PRPS1L1, RBKS, NDUFA7, MTHFD2, SLC7A8, UQCR10,
GOT2, PC, RRM2B, ATP6AP1, PRPS2, COX7A2L, NDUFA10, ATP6V1H, NDUFB8, ENO1, NDUFS2, NAT8B, ATP5PD, ATP5PB, GGT7, NDUFB7, PRPS1, ATP6V0E2, NDUFB4, TAT, SUCLG1, DGLUCY, GSTM1, ACADSB, MAT1A,
DMGDH, MT-CYB, CYP4A22, ATP5F1E, SARDH, EHHADH, PKLR, ALDOB, PDHB, ATP6V1C2

Study: PMC7111261
